Benign familial neonatal-infantile seizures ORPHA:140927
Homo sapiens, Enrichr library Orphanet Augmented 2021

Set type: genes associated with a disease
Resource: http://www.orphadata.org/

Genes (102):
- ACTL6B (actin like 6B)
- ADCYAP1R1 (ADCYAP receptor type I)
- ADGRA1 (adhesion G protein-coupled receptor A1)
- ADGRB3 (adhesion G protein-coupled receptor B3)
- AMER2 (APC membrane recruitment protein 2)
- APLP1 (amyloid beta precursor like protein 1)
- ASTN1 (astrotactin 1)
- ATP2B3 (ATPase plasma membrane Ca2+ transporting 3)
- ATRNL1 (attractin like 1)
- BSN (bassoon presynaptic cytomatrix protein)
- C11orf87 (chromosome 11 open reading frame 87)
- CA10 (carbonic anhydrase 10 (inactive))
- CACNA1B (calcium voltage-gated channel subunit alpha1 B)
- CACNG7 (calcium voltage-gated channel auxiliary subunit gamma 7)
- CADM2 (cell adhesion molecule 2)
- CAMKV (CaM kinase like vesicle associated)
- CCDC177 (coiled-coil domain containing 177)
- CDK5R2 (cyclin dependent kinase 5 regulatory subunit 2)
- CELF3 (CUGBP Elav-like family member 3)
- CELF5 (CUGBP Elav-like family member 5)
- CHRNA4 (cholinergic receptor nicotinic alpha 4 subunit)
- CLVS2 (clavesin 2)
- CNTN2 (contactin 2)
- CPLX2 (complexin 2)
- CRHR1 (corticotropin releasing hormone receptor 1)
- CSRNP3 (cysteine and serine rich nuclear protein 3)
- CTNNA2 (catenin alpha 2)
- DPYSL5 (dihydropyrimidinase like 5)
- ELAVL3 (ELAV like RNA binding protein 3)
- ELAVL4 (ELAV like RNA binding protein 4)
- ERC2 (ELKS/RAB6-interacting/CAST family member 2)
- GABRG2 (gamma-aminobutyric acid type A receptor subunit gamma2)
- GAP43 (growth associated protein 43)
- GDAP1L1 (ganglioside induced differentiation associated protein 1 like 1)
- GRIA2 (glutamate ionotropic receptor AMPA type subunit 2)
- GRIA4 (glutamate ionotropic receptor AMPA type subunit 4)
- GRID2 (glutamate ionotropic receptor delta type subunit 2)
- GRM3 (glutamate metabotropic receptor 3)
- GRM5 (glutamate metabotropic receptor 5)
- HPCA (hippocalcin)
- HRH3 (histamine receptor H3)
- KCNC1 (potassium voltage-gated channel subfamily C member 1)
- KCNJ9 (potassium inwardly rectifying channel subfamily J member 9)
- KCNQ2 (potassium voltage-gated channel subfamily Q member 2)
- KIF1A (kinesin family member 1A)
- KIF5A (kinesin family member 5A)
- KIF5C (kinesin family member 5C)
- LHFPL4 (LHFPL tetraspan subfamily member 4)
- LINGO1 (leucine rich repeat and Ig domain containing 1)
- LRRTM3 (leucine rich repeat transmembrane neuronal 3)
- MAPK8IP2 (mitogen-activated protein kinase 8 interacting protein 2)
- MMD2 (monocyte to macrophage differentiation associated 2)
- MYT1 (myelin transcription factor 1)
- NCAN (neurocan)
- NDRG4 (NDRG family member 4)
- NEFM (neurofilament medium chain)
- NOL4 (nucleolar protein 4)
- NRXN1 (neurexin 1)
- NRXN2 (neurexin 2)
- NSG2 (neuronal vesicle trafficking associated 2)
- NXPH1 (neurexophilin 1)
- OLFM3 (olfactomedin 3)
- OPCML (opioid binding protein/cell adhesion molecule like)
- PAK5 (p21 (RAC1) activated kinase 5)
- PCDH8 (protocadherin 8)
- PLPPR5 (phospholipid phosphatase related 5)
- PPFIA2 (PPFI scaffold protein A2)
- PSD2 (pleckstrin and Sec7 domain containing 2)
- PTPN5 (protein tyrosine phosphatase non-receptor type 5)
- PURG (purine rich element binding protein G)
- RAB3C (RAB3C, member RAS oncogene family)
- RIT2 (Ras like without CAAX 2)
- SCN2A (sodium voltage-gated channel alpha subunit 2)
- SCRT1 (scratch family transcriptional repressor 1)
- SEPTIN3 (septin 3)
- SH3GL2 (SH3 domain containing GRB2 like 2, endophilin A1)
- SLC17A6 (solute carrier family 17 member 6)
- SLC35F1 (solute carrier family 35 member F1)
- SLC8A2 (solute carrier family 8 member A2)
- SLITRK1 (SLIT and NTRK like family member 1)
- SLITRK3 (SLIT and NTRK like family member 3)
- SNAP25 (synaptosome associated protein 25)
- SNAP91 (synaptosome associated protein 91)
- SNCB (synuclein beta)
- ST8SIA3 (ST8 alpha-N-acetyl-neuraminide alpha-2,8-sialyltransferase 3)
- STMN2 (stathmin 2)
- STMN4 (stathmin 4)
- STXBP5L (syntaxin binding protein 5L)
- SULT4A1 (sulfotransferase family 4A member 1)
- SYP (synaptophysin)
- SYT1 (synaptotagmin 1)
- SYT4 (synaptotagmin 4)
- TAGLN3 (transgelin 3)
- TCEAL5 (transcription elongation factor A like 5)
- TMEM151B (transmembrane protein 151B)
- TMEM179 (transmembrane protein 179)
- TMEM59L (transmembrane protein 59 like)
- TTBK1 (tau tubulin kinase 1)
- UNC13A (unc-13 homolog A)
- UNC79 (unc-79 subunit of NALCN channel complex)
- VSTM2B (V-set and transmembrane domain containing 2B)
- ZDHHC22 (zDHHC palmitoyltransferase 22)
